GOBP_MEIOTIC_CHROMOSOME_SEPARATION
Mus musculus, MSigDB 2026.2.Mm, GO biological process

meiotic chromosome separation

Exact source: GO:0051307

Members (13):
Chfr, Espl1, M1ap, Mapk15, Mos, Ncapd3, Ncaph, Ncaph2, Sycp3, Top2a, Ttk, Wapl, Zwint
